Curated Gene Ontology annotations of one organism
Evidence codes: IDA direct assay

carbohydrate binding (molecular function, GO:0030246)
- P58909 (Lectin alpha chain): enables, IDA PMID:10082964

Organism: Macropsychanthus violaceus
